Organism: Bos taurus
Source: Gene Ontology annotations
Aspect: cellular component
Evidence codes: IBA biological aspect of ancestor; IEA electronic annotation; ISS sequence or structural similarity

Genes annotated directly (11):
- FXR1 (FMR1 autosomal homolog 1): is active in, IBA; IEA | located in, IEA
- FXR2 (FMR1 autosomal homolog 2): is active in, IBA; IEA
- G3BP1: located in, IEA | is active in, ISS; IBA
- GRB7 (growth factor receptor bound protein 7): located in, ISS
- HECA (hdc homolog, cell cycle regulator): is active in, IEA
- LARP4 (La ribonucleoprotein 4): colocalizes with, IEA
- OGFOD1 (2-oxoglutarate and iron dependent oxygenase domain containing 1): located in, ISS
- PABPC1 (poly(A) binding protein cytoplasmic 1): is active in, IBA | located in, ISS; IEA
- TRIM21 (tripartite motif containing 21): is active in, ISS | located in, IEA
- YBX1 (Y-box binding protein 1): located in, ISS
- ZNFX1 (zinc finger NFX1-type containing 1): is active in, IEA | located in, IEA

Genes annotated directly: is active in, IBA | located in, IEA (6):
- DDX6 (DEAD-box helicase 6)
- IGF2BP1 (insulin like growth factor 2 mRNA binding protein 1)
- LARP4B (La ribonucleoprotein 4B)
- RC3H1 (ring finger and CCCH-type domains 1)
- ROCK1 (Rho associated coiled-coil containing protein kinase 1)
- ZFAND1 (zinc finger AN1-type containing 1)

Genes annotated directly: is active in, IBA (7):
A0A3Q1MGV5, DDX19A, DDX25, PABPC4L, PABPC5, SSB, STAU2

Genes annotated directly: located in, IEA (34):
- A0ABI0P7K4
- ANG (angiogenin, ribonuclease, RNase A family, 5)
- CASC3 (CASC3 exon junction complex subunit)
- CSDE1 (cold shock domain containing E1)
- EIF4A1 (eukaryotic translation initiation factor 4A1)
- EIF4G1 (eukaryotic translation initiation factor 4 gamma 1)
- ELAVL1 (ELAV like RNA binding protein 1)
- ENDOV (endonuclease V)
- FMR1 (Fragile X messenger ribonucleoprotein 1)
- G3BP2
- HABP4 (hyaluronan binding protein 4)
- HIPK2 (homeodomain interacting protein kinase 2)
- IGF2BP2 (insulin like growth factor 2 mRNA binding protein 2)
- IGF2BP3 (insulin like growth factor 2 mRNA binding protein 3)
- KHSRP (KH-type splicing regulatory protein)
- KPNB1 (karyopherin subunit beta 1)
- LARP1 (La ribonucleoprotein 1, translational regulator)
- LIN28A (lin-28 RNA binding posttranscriptional regulator A)
- LOC101908069 (mapk-regulated corepressor-interacting protein 1-like)
- LOC132343974 (protein lin-28 homolog A-like)
- MBNL1 (muscleblind like splicing regulator 1)
- MOV10 (Mov10 RNA helicase)
- NUFIP2 (nuclear FMR1 interacting protein 2)
- PKP1 (plakophilin 1)
- PUM1 (pumilio RNA binding family member 1)
- PUM2 (pumilio RNA binding family member 2)
- RBPMS (RNA binding protein, mRNA processing factor)
- RNF135 (ring finger protein 135)
- RPTOR (regulatory associated protein of MTOR complex 1)
- TIA1 (TIA1 cytotoxic granule associated RNA binding protein)
- TIAL1 (TIA1 cytotoxic granule associated RNA binding protein like 1)
- USP5 (ubiquitin specific peptidase 5)
- YTHDF1 (YTH N6-methyladenosine RNA binding protein F1)
- YTHDF3 (YTH N6-methyladenosine RNA binding protein F3)

Genes annotated directly: located in, IEA; ISS (4):
VCP, ZFP36, MCRIP2, MCRIP1

Genes annotated directly: located in, ISS; IEA (10):
EIF4E LSM14A CAPRIN1 DDX1 DAZAP2 RBM4 EIF3B YTHDF2 DHX36 EIF2S1

GO term: cytoplasmic stress granule
A dense aggregation in the cytosol composed of proteins and RNAs that appear when the cell is under stress.
Identifier: GO:0010494
Synonyms: cytoplasmic mRNP granule; stress granule
Parent terms: is a cytoplasmic ribonucleoprotein granule
